Malignant neoplasm tonsil
Homo sapiens, DisGeNET, all sources

UMLS: C0751560
Class: Neoplastic Process

Score below 0.1, mostly text-mined (22):
- CDKN2A (cyclin dependent kinase inhibitor 2A)
- TP53 (tumor protein p53)
- EGFR (epidermal growth factor receptor)
- PIK3CA (phosphatidylinositol-4,5-bisphosphate 3-kinase catalytic subunit alpha)
- H3P10 (H3 histone pseudogene 10)
- ACTB (actin beta)
- CCNB1 (cyclin B1)
- CDH1 (cadherin 1)
- CTNNB1 (catenin beta 1)
- DEFB4A (defensin beta 4A)
- FGFR3 (fibroblast growth factor receptor 3)
- HIF1A (hypoxia inducible factor 1 subunit alpha)
- MAGEA2 (MAGE family member A2)
- PIK3CB (phosphatidylinositol-4,5-bisphosphate 3-kinase catalytic subunit beta)
- PIK3CD (phosphatidylinositol-4,5-bisphosphate 3-kinase catalytic subunit delta)
- PIK3CG (phosphatidylinositol-4,5-bisphosphate 3-kinase catalytic subunit gamma)
- PTEN (phosphatase and tensin homolog)
- SKP1 (S-phase kinase associated protein 1)
- SMUG1 (single-strand-selective monofunctional uracil-DNA glycosylase 1)
- MAGEA2B (MAGE family member A2B)
- POTEF (POTE ankyrin domain family member F)
- DEFB4B (defensin beta 4B)
